Streptomyces antibioticus: curated Gene Ontology annotations
Source: UniProt-GOA
Evidence codes: EXP inferred from experiment; IDA direct assay; ISS sequence or structural similarity; TAS traceable author statement

DNA catabolic process (biological process, GO:0006308)
- P83222 (34 kDa extracellular nuclease): involved in, IDA PMID:10400660
- cyp18 (Peptidyl-prolyl cis-trans isomerase cyp18): involved in, IDA PMID:10400660

antibiotic biosynthetic process (biological process, GO:0017000)
- oleY (L-olivosyl-oleandolide 3-O-methyltransferase): involved in, IDA PMID:11514520

methylation (biological process, GO:0032259)
- oleY: involved in, IDA PMID:11514520

S-adenosylmethionine-dependent methyltransferase activity (molecular function, GO:0008757)
- oleY: enables, IDA PMID:11514520

dTDP-glucose 4,6-dehydratase activity (molecular function, GO:0008460)
- oleE (dTDP-glucose 4,6-dehydratase): enables, ISS

endonuclease activity (molecular function, GO:0004519)
- P83222: enables, IDA PMID:10400660
- cyp18: enables, IDA PMID:10400660

glucose-1-phosphate thymidylyltransferase activity (molecular function, GO:0008879)
- oleS (Glucose-1-phosphate thymidylyltransferase): enables, ISS

magnesium ion binding (molecular function, GO:0000287)
- P83222: enables, TAS PMID:10400660
- cyp18: enables, TAS PMID:10400660

o-aminophenol oxidase activity (molecular function, GO:0050149)
- phsA (O-aminophenol oxidase): enables, EXP PMID:2477054; enables, EXP PMID:4118295

protein homodimerization activity (molecular function, GO:0042803)
- oleY: enables, IDA PMID:11514520

extracellular region (cellular component, GO:0005576)
- Q53728 (Phospholipase D): located in, EXP PMID:7765769
- P83222: located in, TAS PMID:10400660
- cyp18: located in, TAS PMID:10400660
